Mucolipidosis type 4
Homo sapiens, Enrichr library Rare Diseases GeneRIF Gene Lists

Set type: genes associated with a disease
Resource: https://www.ncbi.nlm.nih.gov/gene/about-generif

Genes (18):
MCOLN2, GBA1, IGF2, GNPTAB, PDGFB, HEXA, ASPA, GLB1, SERPINA1, FANCC, SKIC3, CFTR, SMPD1, BLM, ELP1, MYO5B, NEU1, MCOLN1
